Organism: Mus musculus
Source: TargetScan Mouse
Method: predicted from conserved seed matches in 3' UTRs; 8mer sites are usually the strongest, then 7mer-m8 and 7mer-A1

Predicted targets whose best site is 3comp (1):
Meis1

Predicted targets whose best site is 7mer-1a (63):
Amph, Atg14, Atp6v1g1, Atxn7l3b, Azin1, Bdnf, Bmi1, Cdc14b, Chd9, Csmd1, Cstf2, Dlgap2, Eefsec, Elavl2, Enah, Epha6, Epn1, Fam204a, Fhip2b, Gm9979, Gpm6a, Grip1, Ikzf4, Itga8, Kansl1,
Kbtbd2, Kcnj3, Kif26b, Leap2, Maf, Map3k13, Mark2, Mxi1, Ncoa5, Nkd1, Nr2f2, Nr3c1, Orc4, Plag1, Ppm1d, Prkg1, Ptbp2, Pten, Rbm47, Rfx7, Rheb, Rho, Rsf1, Sall1, Sema3a,
Sertad2, Sh3pxd2a, Six1, Slc15a5, Smarcc1, Sos1, Sox6, Sp1, Spty2d1, Srsf1, Tbc1d16, Tbk1, Wdr82

Predicted targets whose best site is 7mer-m8 (142):
- Abcb7 (ATP-binding cassette, sub-family B member 7)
- Abcd3 (ATP-binding cassette, sub-family D member 3)
- Acvr2a (activin receptor IIA)
- Adamts6 (ADAM metallopeptidase with thrombospondin type 1 motif 6)
- Adcy6 (adenylate cyclase 6)
- Adm (adrenomedullin)
- Afap1l2 (actin filament associated protein 1-like 2)
- Ago2 (argonaute RISC catalytic subunit 2)
- Akirin2 (akirin 2)
- Akt3 (Akt serine/threonine kinase 3)
- Ammecr1 (AMMECR nuclear protein 1)
- Ankrd11 (ankyrin repeat domain 11)
- Ankrd28 (ankyrin repeat domain 28)
- Ankrd33b (ankyrin repeat domain 33B)
- Ankrd40 (ankyrin repeat domain 40)
- Anks1 (ankyrin repeat and SAM domain containing 1)
- Arhgap12 (Rho GTPase activating protein 12)
- Ark2n (arkadia (RNF111) N-terminal like PKA signaling regulator 2N)
- Armcx3 (armadillo repeat containing, X-linked 3)
- Arpc4 (actin related protein 2/3 complex, subunit 4)
- Arrdc3 (arrestin domain containing 3)
- Asf1a (anti-silencing function 1A histone chaperone)
- Atp13a3 (ATPase type 13A3)
- Bach1 (BTB and CNC homology 1, basic leucine zipper transcription factor 1)
- Bcl11b (B cell leukemia/lymphoma 11B)
- Brd10 (bromodomain containing 10)
- Btg2 (BTG anti-proliferation factor 2)
- Ccser1 (coiled-coil serine rich 1)
- Cdc42bpg (CDC42 binding protein kinase gamma)
- Cdh24 (cadherin-like 24)
- Cdip1 (cell death inducing Trp53 target 1)
- Chfr (checkpoint with forkhead and ring finger domains)
- Cmtm3 (CKLF-like MARVEL transmembrane domain containing 3)
- Cnot6l (CCR4-NOT transcription complex, subunit 6-like)
- Cnot9 (CCR4-NOT transcription complex, subunit 9)
- Creb5 (cAMP responsive element binding protein 5)
- Csk (c-src tyrosine kinase)
- Dcun1d5 (defective in cullin neddylation 1 domain containing 5)
- Dennd1b (DENN domain containing 1B)
- Dlx3 (distal-less homeobox 3)
- Dpf2 (double PHD fingers 2)
- Dtna (dystrobrevin alpha)
- Dyrk2 (dual-specificity tyrosine phosphorylation regulated kinase 2)
- Ednra (endothelin receptor type A)
- Efemp1 (epidermal growth factor-containing fibulin-like extracellular matrix protein 1)
- Eif4e3 (eukaryotic translation initiation factor 4E member 3)
- Epas1 (endothelial PAS domain protein 1)
- Etv1 (ets variant 1)
- Eya3 (EYA transcriptional coactivator and phosphatase 3)
- Fam3c (FAM3 metabolism regulating signaling molecule C)
- Fmn2 (formin 2)
- Fndc3b (fibronectin type III domain containing 3B)
- Foxa1 (forkhead box A1)
- Fzd5 (frizzled class receptor 5)
- Galnt4 (polypeptide N-acetylgalactosaminyltransferase 4)
- Gpc6 (glypican 6)
- Gxylt1 (glucoside xylosyltransferase 1)
- Hdac4 (histone deacetylase 4)
- Hhip (Hedgehog-interacting protein)
- Hipk2 (homeodomain interacting protein kinase 2)
- Hmga2 (high mobility group AT-hook 2)
- Hmgcr (3-hydroxy-3-methylglutaryl-Coenzyme A reductase)
- Igf1 (insulin-like growth factor 1)
- Ing3 (inhibitor of growth family, member 3)
- Itpripl2 (inositol 1,4,5-triphosphate receptor interacting protein-like 2)
- Kcnmb1 (potassium large conductance calcium-activated channel, subfamily M, beta member 1)
- Klf3 (Kruppel-like transcription factor 3 (basic))
- Kmt2d (lysine (K)-specific methyltransferase 2D)
- Kmt2e (lysine (K)-specific methyltransferase 2E)
- Ldb1 (LIM domain binding 1)
- Lin7c (lin-7 homolog C, crumbs cell polarity complex component)
- Lmtk2 (lemur tyrosine kinase 2)
- Mapk1ip1l (mitogen-activated protein kinase 1 interacting protein 1-like)
- Mapk8 (mitogen-activated protein kinase 8)
- Mau2 (MAU2 sister chromatid cohesion factor)
- Med12l (mediator complex subunit 12-like)
- Mrpl47 (mitochondrial ribosomal protein L47)
- Mylip (myosin regulatory light chain interacting protein)
- Ncf2 (neutrophil cytosolic factor 2)
- Ncor1 (nuclear receptor co-repressor 1)
- Ndufb9 (NADH:ubiquinone oxidoreductase subunit B9)
- Nfib (nuclear factor I/B)
- Nkx2-1 (NK2 homeobox 1)
- Nr4a2 (nuclear receptor subfamily 4, group A, member 2)
- Nrg3 (neuregulin 3)
- Nt5c1a (5'-nucleotidase, cytosolic IA)
- Nucks1 (nuclear casein kinase and cyclin-dependent kinase substrate 1)
- Nudt2 (nudix hydrolase 2)
- Nufip2 (nuclear FMR1 interacting protein 2)
- Pax6 (paired box 6)
- Phf12 (PHD finger protein 12)
- Pik3r3 (phosphoinositide-3-kinase regulatory subunit 3)
- Plcb4 (phospholipase C, beta 4)
- Plce1 (phospholipase C, epsilon 1)
- Plekhb2 (pleckstrin homology domain containing B2)
- Ppp1r9a (protein phosphatase 1, regulatory subunit 9A)
- Ppp5c (protein phosphatase 5, catalytic subunit)
- Prdm1 (PR domain containing 1, with ZNF domain)
- Prkar2a (protein kinase, cAMP dependent regulatory, type II alpha)
- Prr5l (proline rich 5 like)
- Rab1b (RAB1B, member RAS oncogene family)
- Rab22a (RAB22A, member RAS oncogene family)
- Rev3l (REV3 like, DNA directed polymerase zeta catalytic subunit)
- Rnf144b (ring finger protein 144B)
- Ror1 (receptor tyrosine kinase-like orphan receptor 1)
- Rsl1d1 (ribosomal L1 domain containing 1)
- Rusf1 (RUS family member 1)
- S100a14 (S100 calcium binding protein A14)
- Satb2 (special AT-rich sequence binding protein 2)
- Sec22b (SEC22 homolog B, vesicle trafficking protein)
- Sestd1 (SEC14 and spectrin domains 1)
- Sfpq (splicing factor proline/glutamine rich (polypyrimidine tract binding protein associated))
- Sgk3 (serum/glucocorticoid regulated kinase 3)
- Sinhcaf (SIN3-HDAC complex associated factor)
- Six4 (sine oculis-related homeobox 4)
- Slc22a23 (solute carrier family 22, member 23)
- Slc8a2 (solute carrier family 8 (sodium/calcium exchanger), member 2)
- Snrk (SNF related kinase)
- Socs5 (suppressor of cytokine signaling 5)
- Srgap1 (SLIT-ROBO Rho GTPase activating protein 1)
- Ssh2 (slingshot protein phosphatase 2)
- St8sia4 (ST8 alpha-N-acetyl-neuraminide alpha-2,8-sialyltransferase 4)
- Syngr2 (synaptogyrin 2)
- Tada2a (transcriptional adaptor 2A)
- Tasp1 (taspase, threonine aspartase 1)
- Tbc1d32 (TBC1 domain family, member 32)
- Tcp11l2 (t-complex 11 (mouse) like 2)
- Tfdp1 (transcription factor Dp 1)
- Tiam2 (T cell lymphoma invasion and metastasis 2)
- Timp3 (tissue inhibitor of metalloproteinase 3)
- Tmcc1 (transmembrane and coiled coil domains 1)
- Tpcn1 (two pore channel 1)
- Tpm4 (tropomyosin 4)
- Tram1 (translocating chain-associating membrane protein 1)
- Trim39 (tripartite motif-containing 39)
- Ubp1 (upstream binding protein 1)
- Ugcg (UDP-glucose ceramide glucosyltransferase)
- Vgll4 (vestigial like family member 4)
- Wwp1 (WW domain containing E3 ubiquitin protein ligase 1)
- Ythdf2 (YTH N6-methyladenosine RNA binding protein 2)
- Ywhah (tyrosine 3-monooxygenase/tryptophan 5-monooxygenase activation protein, eta polypeptide)
- Znrf1 (zinc and ring finger 1)

Predicted targets whose best site is 8mer (75):
Kcnj2, Plekhm3, Braf, Rapgef4, Abl2, Sdhc, Ppfia2, Nr3c2, Nsd3, Adam10, Spire1, Sppl2c, Hoxa9, Prpf40a, Usp33, Khdrbs1, Ets1, Mex3a, Fbxo30, Ehf, Slc16a2, Kcnh2, Zfp148, Tmod3, Nr1d2,
Acvr1, Trhde, Esrra, Myzap, Zfp644, E2f2, Oxr1, Scara3, Sh3bgrl2, Ppp2r3a, Fam91a1, Sgk1, Slc5a8, Lancl2, Gdf11, Col7a1, Hapln2, Arrb2, Siah3, Rictor, Tmpo, Ppargc1b, Rpp14, Awat1, Rnf152,
Dock4, Nwd2, Golm2, Ski, Ube2d3, Jade2, Nfe2, Fgf23, Usp48, Crebrf, Entpd7, Ago3, Mylk, Add3, Wdr37, Traf3, Ankrd17, Thap11, Rasd1, Plk3, Pias1, Ubxn2b, Synj1, Rhog, Ap3m1

microRNA family: miR-365-3p
